Organism: Caenorhabditis elegans
Source: Alliance of Genome Resources disease annotations
Evidence codes: IEA electronic annotation

Associated genes (12):
- cah-3 (Putative carbonic anhydrase 3): implicated via orthology, IEA based on CA1 (Hsa)
- ctl-3 (Catalase): marker via orthology, IEA based on CAT (Hsa)
- cah-6 (Carbonic anhydrase): implicated via orthology, IEA based on CA1 (Hsa)
- ptpn-22 (Protein-tyrosine-phosphatase): implicated via orthology, IEA based on PTPN22 (Hsa)
- unc-104 (Kinesin-like protein unc-104): marker via orthology, IEA based on KIF1A (Hsa)
- ctl-2 (Peroxisomal catalase 1): marker via orthology, IEA based on CAT (Hsa)
- ctl-1 (Catalase-2): marker via orthology, IEA based on CAT (Hsa)
- cah-5 (Putative carbonic anhydrase 5): implicated via orthology, IEA based on CA1 (Hsa)
- fshr-1 (G-protein coupled receptors family 1 profile domain-containing protein): implicated via orthology, IEA based on TSHR (Hsa)
- srp-2 (Serpin domain-containing protein): marker via orthology, IEA based on SERPINE1 (Hsa)
- srp-8 (Serpin domain-containing protein): marker via orthology, IEA based on SERPINE1 (Hsa)
- sex-1 (Steroid hormone receptor family member cnr14): marker via orthology, IEA based on PPARG (Hsa)

Disease: Graves ophthalmopathy
An autoimmune disease of eyes, ear, nose and throat that is characterized by upper eyelid retraction, lid lag, swelling, redness, conjunctivitis, and bulging eyes.
Identifier: DOID:0081120
Synonyms: Congestive Ophthalmopathy; Dysthyroid Ophthalmopathy; Edematous Ophthalmopathy; Infiltrative Ophthalmopathy; Myopathic Ophthalmopathy; Thyroid Associated Ophthalmopathy
Parent terms: is a autoimmune disease of eyes, ear, nose and throat; is a Graves' disease; is a Hereditary Eye Diseases
